Organism: Canis lupus familiaris
Source: Gene Ontology annotations
Aspect: biological process
Evidence codes: IBA biological aspect of ancestor; IEA electronic annotation

Genes annotated directly (5):
- ERBB4 (erb-b2 receptor tyrosine kinase 4): involved in, IEA
- CSN2 (casein beta): involved in, IBA; IEA
- ZBTB7B (zinc finger and BTB domain containing 7B): involved in, IEA
- FOXB1 (forkhead box B1): involved in, IEA
- CSN3 (casein kappa): involved in, IBA; IEA

Further genes annotated to more specific terms (1):
OXTR

GO term: lactation
The regulated release of milk from the mammary glands and the period of time that a mother lactates to feed her young.
Identifier: GO:0007595
Synonyms: milk secretion
Parent terms: is a body fluid secretion; part of mammary gland development
Child terms with annotated genes: milk ejection reflex (1)
